Organism: Homo sapiens
Source: miEAA, miRTarBase mature

microRNAs (1):
hsa-miR-335-5p

microRNA set: LMO3
